# adrenal gland

Organism: Homo sapiens
Source: TISSUES (Jensen lab), knowledge channel; confidence from 1 to 5
Aspect: BrendaTissueOBO

Either of a pair of complex endocrine organs near the anterior medial border of the kidney consisting of a mesodermal cortex that produces glucocorticoid, mineralocorticoid, and androgenic hormones and an ectodermal medulla that produces epinephrine and norepinephrine.

Genes annotated directly: confidence 4, UniProtKB-RC (195):
PITHD1 SRD5A1 LARP6 EVL SLC29A1 PFDN2 UBA52 ARHGAP36 MOB4 TRMT112 MFF RBFOX2 FAM174A SLC50A1 NTMT1 PDP1 HSD3B2 PPM1B TMEM167B CPB1 CYB5R1 PAK3 MRFAP1L1 AKAP7 UCHL5
GBGT1 MOCS2 TXNRD2 ARL6IP5 TERF2 AASDHPPT TBX3 UBE2L3 PIPOX PDE2A IL22RA1 PNN CHD9 FDXR PAN3 RUFY3 MTARC1 NDUFA13 AKT1 MAGT1 MKNK2 RHBDL2 PRDX5 MIF4GD UBE2T
MRPL36 XAB2 PHACTR4 TMBIM4 FAM13B SULT2A1 TAF9 SELENOS SYTL4 ZNF302 FBXL5 STMN3 GLT8D1 CYP11B2 SLC25A40 ITM2B GPSM3 DPH5 KRT222 TOM1L1 NDUFA2 VAPB CNOT1 CXCR4 PRELID1
PHPT1 TBL1XR1 BCAP29 HSPD1 ASMTL ATXN10 TDP2 EMC3 ZNG1A GNG12 EIF2B4 DLK1 SLC10A6 KIF22 DCXR CENPU MRPL17 NRN1 CREM PARN RAB14 C11orf68 BEX1 CAND1 AHSA1
ASB4 KY KHDC4 PQBP1 GPN3 PAXIP1 SH3KBP1 HSPA14 ANXA4 A8K0M9_HUMAN STAR CHGB SEC14L1 ARMCX1 NMRAL1 RAB18 TOMM7 MRPL13 HMGCS1 NFATC4 CLN6 ABHD4 PBX3 AMDHD1 KLC4
TMOD3 PHKG1 NSFL1C CNNM3 LNPK KCNK17 SH3BP5 PLGRKT ZNF501 ACOT13 AGRP TRERF1 CHGA PCP4 SLC35A4 TMEM132E SERINC1 SPC25 PNO1 KCMF1 SCO1 LTBR RASSF4 GBA2 WASHC3
NDUFA12 VEZT SLC7A6OS ZBED8L GNB1 RXYLT1 NAT9 SYNE1 ZNF774 RTCB CRCP SLC25A37 TM9SF3 RPS3 RNASEK SERP1 SEH1L ERG28 SDR39U1 TMBIM6 BAIAP2L1 IL33 TSPAN12 PPA1 CRBN
FASTKD2 GTF2H5 USP38 MC2R SIRT2 ARHGAP42 RIPK1 MKRN1 TTC21B ZNF470 PCLAF TAC1 B4DF76_HUMAN ANKS1B RPL23A FEZ2 POP5 ATP6V1A EMILIN2 KIF21A

Identifier: BTO:0000047
Parent terms: is a endocrine gland; is a viscus
Child terms with annotated genes: adrenal cortex (29); adrenal medulla (2)
